UUC codon-amino acid adaptor activity
Candida albicans SC5314, Gene Ontology annotations

A triplet codon-amino acid adaptor activity that recognizes a UUC codon.

Identifier: GO:0033402
Synonyms: TTC codon-amino acid adaptor activity
Parent terms: is a triplet codon-amino acid adaptor activity
Aspect: molecular function
Evidence codes: ISM sequence model; ISS sequence or structural similarity

Genes annotated directly (6):
- tF(GAA)3 (tRNA-Phe): enables, ISM PMID:9023104
- tF(GAA)1 (tRNA-Phe): enables, ISM PMID:9023104
- tF(GAA)6mt: enables, ISM PMID:9023104; ISS PMID:15449175
- tF(GAA)4 (tRNA-Phe): enables, ISM PMID:9023104
- tF(GAA)5 (tRNA-Phe): enables, ISM PMID:9023104
- tF(GAA)2 (tRNA-Phe): enables, ISM PMID:9023104
